# glycerol transmembrane transport

Organism: Homo sapiens
Source: Harmonizome dataset GO Biological Process Annotations 2025
Set type: biological process
Association: gene-biological process associations from curated gene annotations
Measurement: association by literature curation

Genes (8):
MINDY4 AQP11 AQP10 AQP7 AQP3 AQP9 AQP2 DAAM2-AS1

Link: http://amigo.geneontology.org/amigo/term/GO:0015793
